Organism: Homo sapiens
Source: Enrichr library Rummagene kinases
Set type: gene sets mined from supplementary tables of open-access papers
Resource: https://rummagene.com/

Genes (10):
- DAXX (death domain associated protein)
- PIK3CA (phosphatidylinositol-4,5-bisphosphate 3-kinase catalytic subunit alpha)
- KIAA1549 (KIAA1549)
- FGFR3 (fibroblast growth factor receptor 3)
- MLH3 (mutL homolog 3)
- SPRED1 (sprouty related EVH1 domain containing 1)
- PTCH1 (patched 1)
- NF1 (neurofibromin 1)
- CDK6 (cyclin dependent kinase 6)
- MDM2 (MDM2 proto-oncogene)

Gene list: PMC8969903-Table 1.docx-0-ACVR1 ACVR1
Study: PMC8969903
